GO0006873 cellular ion homeostasis
Homo sapiens, miEAA, miRWalk GO mature

microRNAs (2):
- hsa-miR-148b-3p
- hsa-miR-335-5p
